# TRPS1 (transcriptional repressor GATA binding 1)

Organism: Homo sapiens
Source: ChEA3 tissue library, endocrine glands
Content: genes co-expressed with the factor in samples of this tissue

Co-expressed genes (300):
SFT2D2 BIRC6 FAT4 LCLAT1 DENND4C CEP192 ALMS1 HECTD1 RALGAPA1 GPR52 CEP350 FCF1P7 SLC2A3P4 MDN1 CLDN20 ZNF460 ATP1B1P1 LNPEP MYO9A VPS13A HERC1 PCDHGB9P ANKRD28 DNAH14 MIB1
DENND1B RP11-420K10.1 DDX18P5 PCM1 SETX VPS13C TNRC6B FER RP11-162G10.1 GPATCH2L TFPI ATXN1 TBL1XR1 RIF1 USP34 ERCC6 RP11-475E11.2 RP1-179N16.3 CFAP69 RP11-162A12.3 SMAD2 CNOT1 DMXL1 UBN2 VPS13B
RP11-668G10.2 ZZZ3 SMG1P1 CTD-2339M3.1 RP11-532F6.2 SNTB2 ZBTB20 USP9X AC003989.4 RPAP2 TOGARAM1 VPS13D RANBP2 NOPCHAP1 UBE3A SHPRH B4GALNT2 RABGAP1L BRWD1 NIPBL DDHD1 FBXL4 MDM4 KMT2C KIAA0825
STON2 DDX10P1 CDK13 TMPRSS11CP RP11-289A15.1 RELL1 KDM4C DYNC1H1 MED13L RP11-124L9.2 WDFY3 CPLANE1 GOLGA4 CBX5 CEP295 FRK NOTCH2 ARID1B DYRK1A MON2 NUP133 UGGT2 MYCBP2 DOCK11 ACAP2
BLTP1 NBAS CHD9 LCOR SMG1P3 ATG2B UTRN YBX1P3 RP11-680L20.1 SMCHD1 AC007000.10 TRRAP PRKD3 ALPK1 RP11-445J14.1 TULP4 RNF169 CHCHD4P5 ZNF91 EIF4B PBRM1 AC023271.1 ERVW-1 HECTD4 MTR
NRBF2P5 NF1 DNAJC10 RP5-1041C10.3 USP24 RPL17P17 AC006994.1 OMG AC074367.1 RP11-476C8.2 LYST ZNF772 SYNE2 LIG3 DOCK1 BRD10 BMP2KL SMG1P5 ZNF782 FAM241A HUWE1 SCAF8 DIS3 CCDC7 KIAA1328
UBE2CP1 ZNF471 CEP128 DPYD WDR7 MAP3K4 ZMYM4 HMCN1 RP11-508N12.3 TMEM65 CAPN7 USP25 NBEAL1 SNX13 CHD6 PIKFYVE ANKRD36B FRYL WAPL TASOR2 MIPOL1 INTU ZYG11B ZNF678 ULK4
AVL9 TET2 EXOC4 TIGD1 HIPK1 ZNF236 ATP8B2 RP11-793H13.12 DNAH7 SMG1P4 RP11-17E4.1 ZEB1 FAM228B FNDC3B CTC-527H23.1 NR2C2 FNDC3A RP11-75A9.3 APOL4 TASOR RPL7P49 CRYBG3 PRELID1P3 ZNF507 USP37
AC008072.1 ASTN2 DDX60L TAS2R30 SMG1 HSPA8P19 MACF1 LRIG2 AP000769.1 BDP1 RBM12B RAPH1 ANKRD36C FAT1 TMPRSS11D AHNAK CYP51A1P3 NSD1 FBXO42 BNIP3P42 CCDC122 TNKS CFLAR ATM RP11-241F15.3
RREB1 KMT2A ZNF148 RP11-632K20.7 MGA HOMER2 BRWD3 RP11-106E7.1 DCDC2B TMEM14EP FBXO15 MPDZ ADAMTSL3 FGD6 LRBA RP11-453E17.4 PPP6R3 UBR2 HTR1DP1 RP11-311B14.1 PRR14L OTUD4P1 RELCH RP11-451F14.1 YEATS2
FOXK1 H1-4 TAS2R13 N4BP2 DOCK4 FCF1P5 AKAP13 BMPR1A DNAJC13 ZNF644 ZSCAN30 INVS NOTCH2NLA H2BC4 MAP3K2 RP11-123C21.3 ANKRD36 RP11-1264N5.1 USP53 SETBP1 KPNA5 ARFGEF1 ESYT2 BBS9 JMJD1C
INO80D ATP9B PHIP FOXO3 CPD ERCC6L2 TPR POTEC NBPF9 USP33 DOCK5 ZNF721 REV3L SACK1B FHIP1A AC006195.2 RP11-608O8.2 CDK12 ERBIN RGPD8 QSER1 BTAF1 PPP1R8P1 ADAM32 ODF2L
